Organism: Mus musculus
Source: MouseCyc, ConsensusPathDB

Genes (1):
- Dct (dopachrome tautomerase)

Pathway: eumelanin biosynthesis
